neurotransmitter transmembrane transporter activity (GO:0005326)
Mus musculus, miEAA, GO Annotations indirect mature

microRNAs (48):
mmu-miR-105, mmu-miR-1199-5p, mmu-miR-124-3p, mmu-miR-129-1-3p, mmu-miR-129-2-3p, mmu-miR-129-5p, mmu-miR-1306-5p, mmu-miR-136-5p, mmu-miR-150-5p, mmu-miR-16-5p, mmu-miR-17-5p, mmu-miR-1896, mmu-miR-1983, mmu-miR-19b-3p, mmu-miR-1b-3p, mmu-miR-202-5p, mmu-miR-291a-3p, mmu-miR-294-3p, mmu-miR-295-3p, mmu-miR-297a-5p, mmu-miR-301b-3p, mmu-miR-302a-3p, mmu-miR-302b-3p, mmu-miR-302d-3p, mmu-miR-3064-5p,
mmu-miR-3085-3p, mmu-miR-3087-3p, mmu-miR-3097-5p, mmu-miR-3102-3p, mmu-miR-3110-5p, mmu-miR-324-3p, mmu-miR-329-3p, mmu-miR-331-3p, mmu-miR-3470a, mmu-miR-3470b, mmu-miR-362-3p, mmu-miR-412-3p, mmu-miR-425-5p, mmu-miR-467b-5p, mmu-miR-471-3p, mmu-miR-5125, mmu-miR-5127, mmu-miR-694, mmu-miR-712-5p, mmu-miR-7a-1-3p, mmu-miR-7a-2-3p, mmu-miR-7b-5p, mmu-miR-878-3p
